Organism: Homo sapiens
Source: miEAA, GO Annotations indirect mature

microRNAs (82):
- hsa-miR-146b-5p
- hsa-miR-888-3p
- hsa-miR-3151-3p
- hsa-miR-3160-3p
- hsa-miR-125b-2-3p
- hsa-miR-362-3p
- hsa-miR-27b-3p
- hsa-miR-133b
- hsa-miR-4688
- hsa-miR-181a-2-3p
- hsa-miR-6888-5p
- hsa-miR-6743-5p
- hsa-miR-412-3p
- hsa-miR-6738-5p
- hsa-miR-8485
- hsa-miR-5697
- hsa-miR-6768-5p
- hsa-miR-146a-5p
- hsa-miR-219a-5p
- hsa-miR-708-5p
- hsa-miR-3689d
- hsa-miR-1-5p
- hsa-miR-301b-3p
- hsa-miR-432-5p
- hsa-miR-21-5p
- hsa-miR-132-3p
- hsa-miR-5194
- hsa-miR-128-3p
- hsa-miR-133a-3p
- hsa-miR-6799-5p
- hsa-miR-3692-3p
- hsa-miR-200a-3p
- hsa-miR-218-5p
- hsa-miR-138-2-3p
- hsa-miR-335-5p
- hsa-miR-125b-5p
- hsa-miR-1914-3p
- hsa-miR-7-1-3p
- hsa-miR-3139
- hsa-miR-544a
- hsa-miR-542-5p
- hsa-miR-3622a-3p
- hsa-miR-875-5p
- hsa-miR-7977
- hsa-miR-30a-5p
- hsa-miR-3622b-5p
- hsa-miR-1-3p
- hsa-miR-137-3p
- hsa-miR-155-5p
- hsa-miR-28-5p
- hsa-miR-7-5p
- hsa-miR-6734-5p
- hsa-miR-302b-3p
- hsa-miR-4710
- hsa-miR-320a-3p
- hsa-miR-423-5p
- hsa-miR-2861
- hsa-let-7a-5p
- hsa-miR-125a-5p
- hsa-miR-329-3p
- hsa-miR-4457
- hsa-miR-513b-5p
- hsa-miR-491-5p
- hsa-miR-6730-3p
- hsa-miR-27a-3p
- hsa-miR-122-5p
- hsa-miR-574-3p
- hsa-miR-520e-3p
- hsa-miR-520b-3p
- hsa-miR-6509-3p
- hsa-miR-3622b-3p
- hsa-miR-27a-5p
- hsa-miR-4436b-5p
- hsa-miR-135a-5p
- hsa-miR-6851-5p
- hsa-miR-145-5p
- hsa-miR-3184-5p
- hsa-miR-7854-3p
- hsa-miR-133a-5p
- hsa-miR-16-5p
- hsa-miR-1197
- hsa-miR-6825-5p

microRNA set: positive regulation of nitric oxide mediated signal transduction (GO:0010750)
